Organism: Homo sapiens
Source: Harmonizome dataset TISSUES Text-mining Tissue Protein Expression Evidence Scores
Set type: tissue
Association: protein-tissue associations from automated text-mining of biomedical literature
Measurement: association by text-mining

Genes (9):
- RNF115 (ring finger protein 115)
- IDH1 (isocitrate dehydrogenase (NADP(+)) 1)
- IDH2 (isocitrate dehydrogenase (NADP(+)) 2)
- MGP (matrix Gla protein)
- GAPDH (glyceraldehyde-3-phosphate dehydrogenase)
- ACTG1 (actin gamma 1)
- ACP3 (acid phosphatase 3)
- DNAH8 (dynein axonemal heavy chain 8)
- CAT (catalase)

Gene set: turion
A thick fleshy young shoot or sucker, such as an emerging stem of asparagus. (BRENDA Tissue and Enzyme Source Ontology, BTO_0002616)
